DNA Synthesis Involved in DNA Replication (GO:0090592)
Homo sapiens, Enrichr library GO Biological Process 2026

Set type: genes annotated to a Gene Ontology biological process
Resource: http://www.geneontology.org/

Genes (19):
- REV1 (REV1 DNA directed polymerase)
- PCNA (proliferating cell nuclear antigen)
- SPRTN (SprT-like N-terminal domain)
- VCP (valosin containing protein)
- PRIMPOL (primase and DNA directed polymerase)
- POLH (DNA polymerase eta)
- ZBTB1 (zinc finger and BTB domain containing 1)
- PARP10 (poly(ADP-ribose) polymerase family member 10)
- POLI (DNA polymerase iota)
- POLN (DNA polymerase nu)
- POLK (DNA polymerase kappa)
- DTL (denticleless E3 ubiquitin protein ligase adapter)
- USP10 (ubiquitin specific peptidase 10)
- USP43 (ubiquitin specific peptidase 43)
- FAAP20 (FA core complex associated protein 20)
- TK1 (thymidine kinase 1)
- PCLAF (PCNA clamp associated factor)
- REV3L (REV3 like, DNA directed polymerase zeta catalytic subunit)
- MAD2L2 (mitotic arrest deficient 2 like 2)
